# Neural crest stem cell, Embryo

Organism: Mus musculus
Source: CellMarker 2.0
Tissue: Embryo
Condition: normal

Marker genes (2):
- AP2a: experiment (PMID 30581079)
- Sox10 (SRY (sex determining region Y)-box 10): experiment (PMID 30581079)

Papers: Identification of Embryonic Neural Plate Border Stem Cells and Their Generation by Direct Reprogramming from Adult Human Blood Cells. Cell stem cell 2019 (PMID 30581079)
